FYPO:0010026
Schizosaccharomyces pombe, PomBase single-locus phenotype annotations

Identifier: FYPO:0010026

Genes whose perturbation gives this phenotype (1):
- rad52 (DNA recombination mediator Rad52 (previously Rad22)): rad52-Schain (fusion_or_chimera, Knockdown, gel electrophoresis) PMID:41330900
